GO term: phosphatidylinositol-3,4-bisphosphate binding
Species: Gallus gallus
Database: Gene Ontology annotations
Description: Binding to phosphatidylinositol-3,4-bisphosphate, a derivative of phosphatidylinositol in which the inositol ring is phosphorylated at the 3' and 4' positions.
Identifier: GO:0043325
Parent terms: is a phosphatidylinositol bisphosphate binding
Aspect: molecular function
Evidence codes: IBA biological aspect of ancestor; IEA electronic annotation; ISS sequence or structural similarity

Genes annotated directly (2):
- MYO1G (myosin IG): enables, IEA; ISS
- RAG2 (recombination activating gene 2): enables, IEA; ISS

Genes annotated directly: enables, IBA; IEA (5):
PLEKHA2, PLEKHA1, ZFYVE1, DAPP1, SESTD1

Genes annotated directly: enables, IEA (9):
- TTPA (alpha tocopherol transfer protein)
- FCHSD2 (FCH and double SH3 domains 2)
- ARAP3 (ArfGAP with RhoGAP domain, ankyrin repeat and PH domain 3)
- HIP1 (huntingtin interacting protein 1)
- COMMD1 (copper metabolism domain containing 1)
- OBSCN (obscurin, cytoskeletal calmodulin and titin-interacting RhoGEF)
- HIP1R (huntingtin interacting protein 1 related)
- NCF1C (neutrophil cytosolic factor 1C pseudogene)
- MAPKAP1 (mitogen-activated protein kinase associated protein 1)
